Taf12 (TATA-box binding protein associated factor 12)
Mus musculus, TransmiR v3, ChIP-seq

Level 1: binding at a predicted promoter (115):
- mmu-mir-101c
- mmu-mir-1195
- mmu-mir-1199
- mmu-mir-12178
- mmu-mir-12180
- mmu-mir-12181
- mmu-mir-12185
- mmu-mir-12186
- mmu-mir-12187
- mmu-mir-12188
- mmu-mir-12191
- mmu-mir-12192
- mmu-mir-12193
- mmu-mir-12194
- mmu-mir-12197
- mmu-mir-12201
- mmu-mir-12202
- mmu-mir-12203
- mmu-mir-12205
- mmu-mir-12206
- mmu-mir-1231
- mmu-mir-124b
- mmu-mir-126a
- mmu-mir-1271
- mmu-mir-130c
- mmu-mir-132
- mmu-mir-135b
- mmu-mir-138-2
- mmu-mir-146b
- mmu-mir-17
- mmu-mir-187
- mmu-mir-18a
- mmu-mir-1901
- mmu-mir-1932
- mmu-mir-1945
- mmu-mir-1946b
- mmu-mir-1953
- mmu-mir-1956
- mmu-mir-1970b
- mmu-mir-1970c
- mmu-mir-19a
- mmu-mir-19b-1
- mmu-mir-203b
- mmu-mir-204
- mmu-mir-20a
- mmu-mir-212
- mmu-mir-219a-1
- mmu-mir-21a
- mmu-mir-26a-1
- mmu-mir-3057
- mmu-mir-3083b
- mmu-mir-3086
- mmu-mir-3105
- mmu-mir-330
- mmu-mir-342
- mmu-mir-3471-1
- mmu-mir-3473c
- mmu-mir-484
- mmu-mir-486a
- mmu-mir-497b
- mmu-mir-5103
- mmu-mir-5104b
- mmu-mir-5119
- mmu-mir-5124a
- mmu-mir-5126
- mmu-mir-5129
- mmu-mir-5135
- mmu-mir-5136
- mmu-mir-5615-1
- mmu-mir-5615-2
- mmu-mir-5620
- mmu-mir-5627
- mmu-mir-6236
- mmu-mir-6347
- mmu-mir-6369
- mmu-mir-6376
- mmu-mir-6409
- mmu-mir-6537
- mmu-mir-6546
- mmu-mir-672
- mmu-mir-675
- mmu-mir-6927
- mmu-mir-6929
- mmu-mir-695
- mmu-mir-7004
- mmu-mir-701
- mmu-mir-7012
- mmu-mir-7040
- mmu-mir-7044
- mmu-mir-7047
- mmu-mir-7055
- mmu-mir-7085
- mmu-mir-7088
- mmu-mir-7091
- mmu-mir-718
- mmu-mir-7216
- mmu-mir-7229
- mmu-mir-7235
- mmu-mir-7239
- mmu-mir-7240
- mmu-mir-762
- mmu-mir-7658
- mmu-mir-804
- mmu-mir-8091
- mmu-mir-8099-1
- mmu-mir-8105
- mmu-mir-8109
- mmu-mir-8111
- mmu-mir-8115
- mmu-mir-8120
- mmu-mir-9-2
- mmu-mir-9-3
- mmu-mir-92a-1
- mmu-mir-9718
- mmu-mir-9b-3

Level 2: binding at a promoter supported by high-throughput data (598):
mmu-let-7a-1, mmu-let-7b, mmu-let-7c-2, mmu-let-7d, mmu-let-7e, mmu-let-7f-1, mmu-let-7f-2, mmu-let-7g, mmu-let-7i, mmu-mir-101a, mmu-mir-101b, mmu-mir-103-1, mmu-mir-103-2, mmu-mir-106a, mmu-mir-106b, mmu-mir-107, mmu-mir-1188, mmu-mir-1190, mmu-mir-1191a, mmu-mir-1192, mmu-mir-1193, mmu-mir-1197, mmu-mir-1198, mmu-mir-1224, mmu-mir-1247,
mmu-mir-1249, mmu-mir-125a, mmu-mir-127, mmu-mir-128-1, mmu-mir-1291, mmu-mir-1306, mmu-mir-130a, mmu-mir-130b, mmu-mir-134, mmu-mir-136, mmu-mir-139, mmu-mir-140, mmu-mir-141, mmu-mir-142a, mmu-mir-147, mmu-mir-148a, mmu-mir-148b, mmu-mir-149, mmu-mir-151, mmu-mir-153, mmu-mir-154, mmu-mir-155, mmu-mir-15a, mmu-mir-15b, mmu-mir-16-1,
mmu-mir-16-2, mmu-mir-1668, mmu-mir-182, mmu-mir-183, mmu-mir-1839, mmu-mir-1843a, mmu-mir-1843b, mmu-mir-185, mmu-mir-186, mmu-mir-188, mmu-mir-1892, mmu-mir-1893, mmu-mir-1894, mmu-mir-1896, mmu-mir-1898, mmu-mir-18b, mmu-mir-1902, mmu-mir-1906-1, mmu-mir-1907, mmu-mir-191, mmu-mir-1927, mmu-mir-1929, mmu-mir-1930, mmu-mir-1931, mmu-mir-1933,
mmu-mir-1934, mmu-mir-1936, mmu-mir-1938, mmu-mir-193a, mmu-mir-193b, mmu-mir-1942, mmu-mir-1943, mmu-mir-1947, mmu-mir-1948, mmu-mir-1949, mmu-mir-1950, mmu-mir-1951, mmu-mir-1954, mmu-mir-1955, mmu-mir-1957a, mmu-mir-1958, mmu-mir-1960, mmu-mir-1962, mmu-mir-1963, mmu-mir-1964, mmu-mir-1966, mmu-mir-1967, mmu-mir-1968, mmu-mir-1981, mmu-mir-1982,
mmu-mir-1983, mmu-mir-19b-2, mmu-mir-1b, mmu-mir-200a, mmu-mir-200b, mmu-mir-200c, mmu-mir-203, mmu-mir-207, mmu-mir-20b, mmu-mir-210, mmu-mir-2137, mmu-mir-218-1, mmu-mir-218-2, mmu-mir-219b, mmu-mir-219c, mmu-mir-22, mmu-mir-224, mmu-mir-23a, mmu-mir-23b, mmu-mir-24-1, mmu-mir-24-2, mmu-mir-25, mmu-mir-26a-2, mmu-mir-26b, mmu-mir-27a,
mmu-mir-27b, mmu-mir-2861, mmu-mir-28a, mmu-mir-28c, mmu-mir-290a, mmu-mir-291a, mmu-mir-291b, mmu-mir-292a, mmu-mir-293, mmu-mir-294, mmu-mir-295, mmu-mir-299a, mmu-mir-29b-2, mmu-mir-29c, mmu-mir-300, mmu-mir-301a, mmu-mir-301b, mmu-mir-3058, mmu-mir-3060, mmu-mir-3061, mmu-mir-3062, mmu-mir-3063, mmu-mir-3064, mmu-mir-3066, mmu-mir-3067,
mmu-mir-3068, mmu-mir-3069, mmu-mir-3070-1, mmu-mir-3070-2, mmu-mir-3072, mmu-mir-3075, mmu-mir-3076, mmu-mir-3077, mmu-mir-3081, mmu-mir-3082, mmu-mir-3084-1, mmu-mir-3084-2, mmu-mir-3087, mmu-mir-3088, mmu-mir-3091, mmu-mir-3092, mmu-mir-3094, mmu-mir-3095, mmu-mir-3097, mmu-mir-3098, mmu-mir-3099, mmu-mir-30a, mmu-mir-30c-1, mmu-mir-30c-2, mmu-mir-30d,
mmu-mir-30e, mmu-mir-31, mmu-mir-3101, mmu-mir-3102, mmu-mir-3103, mmu-mir-3104, mmu-mir-3108, mmu-mir-3109, mmu-mir-3112, mmu-mir-3113, mmu-mir-32, mmu-mir-320, mmu-mir-323, mmu-mir-324, mmu-mir-326, mmu-mir-329, mmu-mir-33, mmu-mir-331, mmu-mir-335, mmu-mir-337, mmu-mir-339, mmu-mir-340, mmu-mir-341, mmu-mir-343, mmu-mir-345,
mmu-mir-346, mmu-mir-3473a, mmu-mir-3473d, mmu-mir-3473e, mmu-mir-3473f, mmu-mir-3473g, mmu-mir-3474, mmu-mir-34b, mmu-mir-34c, mmu-mir-350, mmu-mir-3535, mmu-mir-3547, mmu-mir-3569, mmu-mir-3572, mmu-mir-361, mmu-mir-3618, mmu-mir-362, mmu-mir-3620, mmu-mir-363, mmu-mir-365-1, mmu-mir-369, mmu-mir-370, mmu-mir-376a, mmu-mir-376b, mmu-mir-376c,
mmu-mir-377, mmu-mir-378a, mmu-mir-379, mmu-mir-380, mmu-mir-381, mmu-mir-382, mmu-mir-3960, mmu-mir-3971, mmu-mir-409, mmu-mir-410, mmu-mir-411, mmu-mir-412, mmu-mir-423, mmu-mir-425, mmu-mir-429, mmu-mir-431, mmu-mir-432, mmu-mir-433, mmu-mir-434, mmu-mir-449a, mmu-mir-449b, mmu-mir-449c, mmu-mir-452, mmu-mir-453, mmu-mir-466q,
mmu-mir-485, mmu-mir-486b, mmu-mir-487b, mmu-mir-489, mmu-mir-491, mmu-mir-493, mmu-mir-494, mmu-mir-495, mmu-mir-496a, mmu-mir-500, mmu-mir-501, mmu-mir-505, mmu-mir-5098, mmu-mir-5100, mmu-mir-5101, mmu-mir-5106, mmu-mir-5113, mmu-mir-5114, mmu-mir-5116, mmu-mir-5121, mmu-mir-5122, mmu-mir-5123, mmu-mir-5125, mmu-mir-5128, mmu-mir-5130,
mmu-mir-5131, mmu-mir-5132, mmu-mir-5133, mmu-mir-5134, mmu-mir-532, mmu-mir-539, mmu-mir-540, mmu-mir-541, mmu-mir-543, mmu-mir-544, mmu-mir-546, mmu-mir-5616, mmu-mir-5617, mmu-mir-5618, mmu-mir-5619, mmu-mir-5621, mmu-mir-5622, mmu-mir-5623, mmu-mir-5624, mmu-mir-5625, mmu-mir-5709, mmu-mir-5710, mmu-mir-574, mmu-mir-598, mmu-mir-6241,
mmu-mir-6335, mmu-mir-6345, mmu-mir-6352, mmu-mir-6353, mmu-mir-6359, mmu-mir-6371, mmu-mir-6374, mmu-mir-6384, mmu-mir-6387, mmu-mir-6391, mmu-mir-6392, mmu-mir-6399, mmu-mir-6400, mmu-mir-6402, mmu-mir-6403, mmu-mir-6407, mmu-mir-6418, mmu-mir-6516, mmu-mir-653, mmu-mir-6538, mmu-mir-6539, mmu-mir-654, mmu-mir-6541, mmu-mir-664, mmu-mir-665,
mmu-mir-666, mmu-mir-667, mmu-mir-668, mmu-mir-671, mmu-mir-673, mmu-mir-676, mmu-mir-6769b, mmu-mir-677, mmu-mir-678, mmu-mir-679, mmu-mir-686, mmu-mir-687, mmu-mir-688, mmu-mir-6896, mmu-mir-6897, mmu-mir-6898, mmu-mir-6899, mmu-mir-690, mmu-mir-6900, mmu-mir-6901, mmu-mir-6902, mmu-mir-6903, mmu-mir-6904, mmu-mir-6905, mmu-mir-6907,
mmu-mir-6908, mmu-mir-6909, mmu-mir-6910, mmu-mir-6911, mmu-mir-6912, mmu-mir-6913, mmu-mir-6914, mmu-mir-6915, mmu-mir-6916, mmu-mir-6917, mmu-mir-6918, mmu-mir-6919, mmu-mir-692-1, mmu-mir-692-2, mmu-mir-692-3, mmu-mir-6920, mmu-mir-6921, mmu-mir-6922, mmu-mir-6925, mmu-mir-6926, mmu-mir-6928, mmu-mir-693, mmu-mir-6930, mmu-mir-6931, mmu-mir-6932,
mmu-mir-6933, mmu-mir-6934, mmu-mir-6935, mmu-mir-6936, mmu-mir-6937, mmu-mir-6938, mmu-mir-694, mmu-mir-6940, mmu-mir-6941, mmu-mir-6942, mmu-mir-6943, mmu-mir-6944, mmu-mir-6945, mmu-mir-6946, mmu-mir-6947, mmu-mir-6948, mmu-mir-6950, mmu-mir-6951, mmu-mir-6952, mmu-mir-6953, mmu-mir-6954, mmu-mir-6955, mmu-mir-6956, mmu-mir-6958, mmu-mir-6959,
mmu-mir-6960, mmu-mir-6961, mmu-mir-6962, mmu-mir-6963, mmu-mir-6964, mmu-mir-6965, mmu-mir-6966, mmu-mir-6967-1, mmu-mir-6967-2, mmu-mir-6968, mmu-mir-697, mmu-mir-6970, mmu-mir-6971, mmu-mir-6973b, mmu-mir-6975, mmu-mir-6976, mmu-mir-6977, mmu-mir-6979, mmu-mir-698, mmu-mir-6984, mmu-mir-6986, mmu-mir-6987, mmu-mir-6988, mmu-mir-6990, mmu-mir-6991,
mmu-mir-6992, mmu-mir-6993, mmu-mir-6994, mmu-mir-6995, mmu-mir-6996, mmu-mir-6997, mmu-mir-6998, mmu-mir-6999, mmu-mir-700, mmu-mir-7000, mmu-mir-7001, mmu-mir-7002, mmu-mir-7003, mmu-mir-7005, mmu-mir-7006, mmu-mir-7008, mmu-mir-7009, mmu-mir-7013, mmu-mir-7015, mmu-mir-7016, mmu-mir-7017, mmu-mir-7018, mmu-mir-7019, mmu-mir-702, mmu-mir-7020,
mmu-mir-7021, mmu-mir-7022, mmu-mir-7023, mmu-mir-7024, mmu-mir-7026, mmu-mir-7027, mmu-mir-7028, mmu-mir-7029, mmu-mir-7030, mmu-mir-7031, mmu-mir-7032, mmu-mir-7033, mmu-mir-7034, mmu-mir-7035, mmu-mir-7036a, mmu-mir-7036b, mmu-mir-7037, mmu-mir-7038, mmu-mir-7039, mmu-mir-704, mmu-mir-7041, mmu-mir-7042, mmu-mir-7045, mmu-mir-7046, mmu-mir-7048,
mmu-mir-7049, mmu-mir-705, mmu-mir-7051, mmu-mir-7052, mmu-mir-7053, mmu-mir-7054, mmu-mir-7056, mmu-mir-7057, mmu-mir-7058, mmu-mir-7059, mmu-mir-706, mmu-mir-7060, mmu-mir-7061, mmu-mir-7063, mmu-mir-7064, mmu-mir-7065, mmu-mir-7066, mmu-mir-7067, mmu-mir-7068, mmu-mir-7069, mmu-mir-707, mmu-mir-7070, mmu-mir-7071, mmu-mir-7073, mmu-mir-7074,
mmu-mir-7075, mmu-mir-7077, mmu-mir-7078, mmu-mir-7079, mmu-mir-7081, mmu-mir-7082, mmu-mir-7083, mmu-mir-7084, mmu-mir-7087, mmu-mir-7089, mmu-mir-709, mmu-mir-7090, mmu-mir-7092, mmu-mir-7115, mmu-mir-7116, mmu-mir-7117, mmu-mir-7118, mmu-mir-7119, mmu-mir-717, mmu-mir-719, mmu-mir-721, mmu-mir-7212, mmu-mir-7213, mmu-mir-7214, mmu-mir-7219,
mmu-mir-7224, mmu-mir-7225, mmu-mir-7226, mmu-mir-7227, mmu-mir-7231, mmu-mir-7236, mmu-mir-7237, mmu-mir-7238, mmu-mir-7243, mmu-mir-744, mmu-mir-7578, mmu-mir-758, mmu-mir-760, mmu-mir-761, mmu-mir-7646, mmu-mir-7647, mmu-mir-7648, mmu-mir-7650, mmu-mir-7651, mmu-mir-7652, mmu-mir-7653, mmu-mir-7654, mmu-mir-7655, mmu-mir-7657, mmu-mir-7659,
mmu-mir-7660, mmu-mir-7661, mmu-mir-7662, mmu-mir-7663, mmu-mir-7665, mmu-mir-7666, mmu-mir-7667, mmu-mir-7668, mmu-mir-7669, mmu-mir-7670, mmu-mir-7672, mmu-mir-7673, mmu-mir-7674, mmu-mir-7675, mmu-mir-7677, mmu-mir-7682, mmu-mir-770, mmu-mir-7a-1, mmu-mir-7b, mmu-mir-8090, mmu-mir-8092, mmu-mir-8093, mmu-mir-8094, mmu-mir-8095, mmu-mir-8097,
mmu-mir-8098, mmu-mir-8100, mmu-mir-8101, mmu-mir-8102, mmu-mir-8104, mmu-mir-8106, mmu-mir-8107, mmu-mir-8108, mmu-mir-8112, mmu-mir-8114, mmu-mir-8118, mmu-mir-872, mmu-mir-877, mmu-mir-879, mmu-mir-882, mmu-mir-92a-2, mmu-mir-92b, mmu-mir-93, mmu-mir-96, mmu-mir-9768, mmu-mir-9769, mmu-mir-98, mmu-mir-99b
